Disease: Al-Gazali Syndrome
Species: Homo sapiens
Database: Rat Genome Database disease ontology annotations
Identifier: DOID:9000730
Synonyms: ALGAZ
Parent terms: is a syndrome; is a Multiple Abnormalities
Evidence codes: IAGP association of genotype and phenotype

Genes annotated directly (1):
- B3GALT6 (beta-1,3-galactosyltransferase 6): IAGP from ClinVar; IAGP from OMIM; IAGP from ClinVar PMID:23664117; 1 more
